Disease: autosomal recessive intellectual developmental disorder 58
Species: Caenorhabditis elegans
Database: Alliance of Genome Resources disease annotations
Description: An autosomal recessive intellectual developmental disorder that has material basis in homozygous or compound heterozygous mutation in the ELP2 gene on chromosome 18q12.
Identifier: DOID:0081220
Synonyms: ELP2-RELATED CONDITION; ELP2-RELATED DISORDERS; INTELLECTUAL DISABILITY, AUTOSOMAL RECESSIVE 58; Mental Retardation, Autosomal Recessive 58; MRT58
Parent terms: is a autosomal recessive intellectual developmental disorder
Evidence codes: IEA electronic annotation

Associated genes (1):
- elpc-2 (Elongator complex protein 2): implicated via orthology, IEA based on ELP2 (Hsa)
